microRNA set: cell-cell contact zone (GO:0044291)
Species: Homo sapiens
Database: miEAA, GO Annotations indirect mature

microRNAs (395):
hsa-let-7a-5p, hsa-let-7b-5p, hsa-let-7c-5p, hsa-let-7d-5p, hsa-let-7e-5p, hsa-let-7f-5p, hsa-let-7g-5p, hsa-let-7i-5p, hsa-miR-1-3p, hsa-miR-100-5p, hsa-miR-101-3p, hsa-miR-103a-3p, hsa-miR-106a-5p, hsa-miR-106b-5p, hsa-miR-107, hsa-miR-10a-5p, hsa-miR-10b-5p, hsa-miR-1197, hsa-miR-124-3p, hsa-miR-1252-3p, hsa-miR-125b-5p, hsa-miR-1273h-5p, hsa-miR-1277-5p, hsa-miR-1279, hsa-miR-128-3p,
hsa-miR-1292-3p, hsa-miR-1298-5p, hsa-miR-1303, hsa-miR-1304-5p, hsa-miR-130a-3p, hsa-miR-130b-3p, hsa-miR-130b-5p, hsa-miR-1321, hsa-miR-1343-5p, hsa-miR-139-5p, hsa-miR-140-5p, hsa-miR-141-3p, hsa-miR-142-5p, hsa-miR-143-5p, hsa-miR-144-3p, hsa-miR-1470, hsa-miR-148b-3p, hsa-miR-149-3p, hsa-miR-15a-5p, hsa-miR-15b-5p, hsa-miR-16-5p, hsa-miR-17-5p, hsa-miR-181b-2-3p, hsa-miR-181b-3p, hsa-miR-182-5p,
hsa-miR-1827, hsa-miR-186-3p, hsa-miR-186-5p, hsa-miR-18b-3p, hsa-miR-1909-3p, hsa-miR-190a-3p, hsa-miR-1910-3p, hsa-miR-1914-3p, hsa-miR-192-5p, hsa-miR-193b-3p, hsa-miR-195-5p, hsa-miR-196a-5p, hsa-miR-1972, hsa-miR-19a-3p, hsa-miR-19b-3p, hsa-miR-200a-3p, hsa-miR-200b-3p, hsa-miR-200c-3p, hsa-miR-203a-3p, hsa-miR-204-3p, hsa-miR-205-3p, hsa-miR-205-5p, hsa-miR-206, hsa-miR-20a-5p, hsa-miR-20b-5p,
hsa-miR-21-5p, hsa-miR-210-3p, hsa-miR-214-3p, hsa-miR-215-5p, hsa-miR-216a-3p, hsa-miR-218-5p, hsa-miR-219a-5p, hsa-miR-219b-3p, hsa-miR-22-3p, hsa-miR-221-3p, hsa-miR-222-3p, hsa-miR-2278, hsa-miR-23a-3p, hsa-miR-23a-5p, hsa-miR-23b-3p, hsa-miR-24-3p, hsa-miR-2467-3p, hsa-miR-25-3p, hsa-miR-25-5p, hsa-miR-26b-5p, hsa-miR-29b-2-5p, hsa-miR-29c-3p, hsa-miR-300, hsa-miR-302f, hsa-miR-30b-3p,
hsa-miR-30c-1-3p, hsa-miR-30c-2-3p, hsa-miR-31-5p, hsa-miR-3121-3p, hsa-miR-3127-3p, hsa-miR-3130-3p, hsa-miR-3150b-3p, hsa-miR-3152-5p, hsa-miR-3163, hsa-miR-3184-5p, hsa-miR-3187-3p, hsa-miR-3190-5p, hsa-miR-3192-5p, hsa-miR-3194-5p, hsa-miR-32-5p, hsa-miR-320a-3p, hsa-miR-320b, hsa-miR-323a-3p, hsa-miR-324-5p, hsa-miR-329-3p, hsa-miR-335-3p, hsa-miR-335-5p, hsa-miR-337-5p, hsa-miR-33a-5p, hsa-miR-342-3p,
hsa-miR-346, hsa-miR-34a-5p, hsa-miR-3609, hsa-miR-3612, hsa-miR-3619-5p, hsa-miR-362-3p, hsa-miR-363-3p, hsa-miR-3646, hsa-miR-3659, hsa-miR-367-3p, hsa-miR-3681-3p, hsa-miR-3689a-3p, hsa-miR-3689b-3p, hsa-miR-3689c, hsa-miR-3692-3p, hsa-miR-375-3p, hsa-miR-377-5p, hsa-miR-378a-5p, hsa-miR-381-3p, hsa-miR-3915, hsa-miR-3918, hsa-miR-3928-3p, hsa-miR-3941, hsa-miR-3942-3p, hsa-miR-3942-5p,
hsa-miR-409-3p, hsa-miR-410-3p, hsa-miR-421, hsa-miR-423-3p, hsa-miR-423-5p, hsa-miR-424-5p, hsa-miR-4257, hsa-miR-4266, hsa-miR-4269, hsa-miR-4270, hsa-miR-4284, hsa-miR-4287, hsa-miR-429, hsa-miR-4303, hsa-miR-4310, hsa-miR-4313, hsa-miR-4314, hsa-miR-4320, hsa-miR-4325, hsa-miR-4420, hsa-miR-4433a-5p, hsa-miR-4435, hsa-miR-4436b-5p, hsa-miR-4441, hsa-miR-4445-5p,
hsa-miR-4453, hsa-miR-4455, hsa-miR-4458, hsa-miR-4469, hsa-miR-4485-3p, hsa-miR-449a, hsa-miR-4500, hsa-miR-4529-5p, hsa-miR-4537, hsa-miR-4538, hsa-miR-454-3p, hsa-miR-455-3p, hsa-miR-4640-3p, hsa-miR-4640-5p, hsa-miR-4641, hsa-miR-4645-5p, hsa-miR-4646-5p, hsa-miR-4649-3p, hsa-miR-4658, hsa-miR-4661-5p, hsa-miR-4667-3p, hsa-miR-4668-5p, hsa-miR-4673, hsa-miR-4682, hsa-miR-4685-3p,
hsa-miR-4686, hsa-miR-4687-5p, hsa-miR-4689, hsa-miR-4693-3p, hsa-miR-4695-5p, hsa-miR-4700-3p, hsa-miR-4703-5p, hsa-miR-4710, hsa-miR-4722-5p, hsa-miR-4726-5p, hsa-miR-4728-5p, hsa-miR-4731-3p, hsa-miR-4733-5p, hsa-miR-4739, hsa-miR-4751, hsa-miR-4755-3p, hsa-miR-4756-5p, hsa-miR-4765, hsa-miR-4768-3p, hsa-miR-4768-5p, hsa-miR-4775, hsa-miR-4782-3p, hsa-miR-4784, hsa-miR-4789-3p, hsa-miR-4789-5p,
hsa-miR-4793-3p, hsa-miR-4796-3p, hsa-miR-4798-5p, hsa-miR-4801, hsa-miR-484, hsa-miR-485-5p, hsa-miR-488-3p, hsa-miR-490-3p, hsa-miR-494-3p, hsa-miR-496, hsa-miR-497-5p, hsa-miR-5003-3p, hsa-miR-5004-5p, hsa-miR-5007-3p, hsa-miR-506-3p, hsa-miR-508-3p, hsa-miR-508-5p, hsa-miR-510-3p, hsa-miR-5194, hsa-miR-519a-3p, hsa-miR-519b-3p, hsa-miR-519c-3p, hsa-miR-519d-3p, hsa-miR-526b-3p, hsa-miR-548a-3p,
hsa-miR-548aa, hsa-miR-548ac, hsa-miR-548ah-5p, hsa-miR-548ap-3p, hsa-miR-548ar-3p, hsa-miR-548as-3p, hsa-miR-548at-3p, hsa-miR-548ay-3p, hsa-miR-548az-3p, hsa-miR-548bb-3p, hsa-miR-548d-3p, hsa-miR-548e-3p, hsa-miR-548f-3p, hsa-miR-548h-3p, hsa-miR-548t-3p, hsa-miR-548u, hsa-miR-548z, hsa-miR-5582-5p, hsa-miR-5586-3p, hsa-miR-559, hsa-miR-5590-3p, hsa-miR-5681b, hsa-miR-5693, hsa-miR-574-5p, hsa-miR-582-5p,
hsa-miR-590-3p, hsa-miR-595, hsa-miR-603, hsa-miR-6077, hsa-miR-6081, hsa-miR-6086, hsa-miR-609, hsa-miR-6132, hsa-miR-615-3p, hsa-miR-619-5p, hsa-miR-635, hsa-miR-636, hsa-miR-648, hsa-miR-6499-3p, hsa-miR-650, hsa-miR-6504-3p, hsa-miR-6506-5p, hsa-miR-6508-5p, hsa-miR-651-5p, hsa-miR-6510-5p, hsa-miR-6511a-3p, hsa-miR-6511a-5p, hsa-miR-6511b-3p, hsa-miR-6511b-5p, hsa-miR-6516-5p,
hsa-miR-653-3p, hsa-miR-653-5p, hsa-miR-656-3p, hsa-miR-656-5p, hsa-miR-658, hsa-miR-659-3p, hsa-miR-661, hsa-miR-665, hsa-miR-6715b-5p, hsa-miR-6722-3p, hsa-miR-6731-5p, hsa-miR-6734-5p, hsa-miR-6738-5p, hsa-miR-6740-5p, hsa-miR-6748-5p, hsa-miR-6754-5p, hsa-miR-6756-3p, hsa-miR-6765-5p, hsa-miR-6766-3p, hsa-miR-6769a-3p, hsa-miR-6772-5p, hsa-miR-6774-5p, hsa-miR-6776-5p, hsa-miR-6778-3p, hsa-miR-6779-5p,
hsa-miR-6780a-5p, hsa-miR-6785-5p, hsa-miR-6787-3p, hsa-miR-6788-5p, hsa-miR-6790-5p, hsa-miR-6791-3p, hsa-miR-6799-5p, hsa-miR-6807-5p, hsa-miR-6808-5p, hsa-miR-6809-5p, hsa-miR-6811-5p, hsa-miR-6813-3p, hsa-miR-6818-5p, hsa-miR-6825-5p, hsa-miR-6828-3p, hsa-miR-6829-3p, hsa-miR-6833-3p, hsa-miR-6836-3p, hsa-miR-6836-5p, hsa-miR-6838-5p, hsa-miR-6840-3p, hsa-miR-6845-3p, hsa-miR-6847-5p, hsa-miR-6849-3p, hsa-miR-6858-5p,
hsa-miR-6867-3p, hsa-miR-6867-5p, hsa-miR-6869-5p, hsa-miR-6873-3p, hsa-miR-6878-5p, hsa-miR-6882-5p, hsa-miR-6883-5p, hsa-miR-6888-5p, hsa-miR-6889-3p, hsa-miR-6893-5p, hsa-miR-6895-5p, hsa-miR-708-3p, hsa-miR-7106-5p, hsa-miR-7108-3p, hsa-miR-7113-3p, hsa-miR-7151-3p, hsa-miR-7157-5p, hsa-miR-7161-5p, hsa-miR-7162-3p, hsa-miR-744-5p, hsa-miR-761, hsa-miR-767-3p, hsa-miR-769-3p, hsa-miR-7703, hsa-miR-7851-3p,
hsa-miR-7856-5p, hsa-miR-8055, hsa-miR-8062, hsa-miR-8065, hsa-miR-8067, hsa-miR-8081, hsa-miR-8084, hsa-miR-8085, hsa-miR-8088, hsa-miR-8485, hsa-miR-887-5p, hsa-miR-92a-3p, hsa-miR-92b-3p, hsa-miR-93-3p, hsa-miR-93-5p, hsa-miR-939-5p, hsa-miR-940, hsa-miR-942-5p, hsa-miR-95-5p, hsa-miR-98-5p
